oocyte differentiation
Danio rerio, Gene Ontology annotations

The process in which a relatively unspecialized immature germ cell acquires the specialized features of a mature female gamete.

Identifier: GO:0009994
Synonyms: oocyte cell differentiation
Parent terms: is a developmental process involved in reproduction; is a cell differentiation; part of oogenesis
Child terms with annotated genes: oocyte development (28)
Aspect: biological process
Evidence codes: NAS non-traceable author statement

Genes annotated directly (1):
- fsta (follistatin a): acts upstream of or within, NAS PMID:15329331

Further genes annotated to more specific terms (28):
buc, dcaf13, dctn2, ddx5, gsdf, henmt1, igf3, lepr, lhb, mettl3, nanos3, nemp1, nemp2, paqr7b, pld6, pum1, star, stk31, tdrd1, tdrd15, tdrd5, tdrd6a, tdrd6b, tdrd7a, tdrd7b,
ythdf2, zar1, zfyve26
